# MYOD1 (myogenic differentiation 1)

Organism: Homo sapiens
Source: ChEA3 tissue library, pancreas
Content: genes co-expressed with the factor in samples of this tissue

Co-expressed genes (300):
LELP1, ELOA2, ST8SIA1, PTCH2, FAM90A12, SACK1A, DUX4L46, RP11-19P22.7, PATE2, FAM197Y8, AC010141.6, ADAM6, RP11-583F24.4, ANHX, SPATA31D4, CSKMT, RIMBP3, RP11-775L16.1, TMEM107, RP5-947P14.2, FAM8A2P, AC009299.4, GPR31, DMRTB1, PRM2,
LYZL6, GRAMD4P1, USP17L9P, RP11-395C17.1, FLYWCH1P1, DEFT1P, RILPL2, DUX4L16, CICP1, MTCO1P1, AC005034.2, DUX4L19, LRRTM4, NANOS2, DUX4L26, RP11-81M19.1, KRT71, FAM231A, HTR3D, DNM1P34, CLEC4E, FYB2, TAF1D, RP11-56P9.10, SAPCD2P1,
MICA, DUX4L33, RP11-564C4.4, CICP19, LRTM2, GARIN3, CKBP1, DUX4L18, FCGR2A, REXO1L1P, PLCG2, RP11-554D14.1, MED9, NOBOX, AC008132.13, LPAL2, SPPL2C, RP11-10O17.1, TSPY3, BLTP3A, AC007322.7, RP11-536C10.14, SPDYE15, DRD5P2, ASB10,
KNCN, RP11-505K1.1, RP11-347H15.6, MAPK9, SUCLG2P4, ST6GALNAC2P1, RP11-285M22.2, CLEC18C, GAPDHP53, RP11-74K11.1, KRTAP10-5, FKRP, RP11-427G18.1, FOXN4, SLC7A15P, NPAP1P6, AQP7, RP11-823P9.3, GU182352.1, TTC7B, FAM90A24, UBQLN4P2, DUX4L17, ELK1P1, KRT3,
CLEC18A, IL6RP1, RP11-822E23.5, BX004987.1, OR4S1, POTEB3, LINC02898, OR11A1, PRAMEF30P, C12orf60, RP11-52B19.8, RP3-359N14.1, RP11-358N4.3, CABP1, C1QTNF9, CAPS2, DNAJB8, FAM90A28P, RP11-162O12.1, MS4A4E, TPRX2, NPAP1P4, RP11-69H7.2, SAPCD2P4, ACTL7B,
CABP2, DNM1P51, KIR3DX1, ZNF354B, ADH4, KRT84, GPR139, FOXN1, FAM27E3, MRGPRX4, BBS5, RP11-395L14.13, AMDHD1, SPAG11A, MOXD2P, GDF2, ROCK1P1, CES3, PRR30, CNN2P7, ABHD17AP7, OPN4, SLC22A20P, C4BPB, STARP1,
GADL1, REXO1L3P, GOLGA8DP, PPP1R26P3, RP11-546B8.6, RP11-766F14.2, BSNDP4, KRT77, AC006335.10, VN1R4, PRKACG, CT476828.20, SPATA31D5P, AC114783.1, KLK3, RP11-107P7.6, WDR89, TBPL2, CTC-280C13.1, GTF2IP13, KRTAP10-9, OTOG, PLA2G2F, ZAN, OR2H1,
BCRP2, POM121L12, ACSM5P1, SLC25A40, MFRP, RP11-794P6.2, SLC22A12, FEM1A, ZNF705G, RAX, SLC14A2, CSPG4P4Y, OPN1LW, CCDC140, REXO1L2P, ZNF562, DNAH11, TOR1AIP2, TMCC1P1, SIRPB1, ELL2P2, KLF8, RP11-74M13.4, TBC1D29P, FAM90A10,
RP11-536C10.21, CLUHP1, CHAT, MS4A6A, NKAIN1P1, SHC4, RP5-1000K24.2, HCG4P8, TLX2, ZNF470, FAM182B, DLGAP2, CTC1, OR4B1, PNMA8B, EIF4A2, CHP2, HDGFL1, CYB5R4, SPATA31E2P, DYNAP, KIR3DL3, RP11-232A1.2, CTB-25J19.1, CICP11,
TTC34, TRO, NOS2P1, SMAD2, OR4H12P, USP17L2, ACSM2A, STK33, AC125634.1, KCNE1, S1PR3, OTOF, TTTY25P, ZNF200, OR4D11, SLC38A9, ERVW-1, PPY2P, RP11-419C19.1, RP11-12A20.6, CYB5R5, OR2T6, LECT2, RP11-308D16.2, CCDC125,
OR5A2, MTO1, CDH8, ALG11, TCP10L3, OR1I1, GARRE1, RP11-483E23.4, KLHL33, PATE4, PRAMEF4, PPP1R26P5, ARL17A, AC079355.1, RP11-726G1.1, WDR74, KYNU, CFAP92, ANKRD20A19P, KIAA2012, AZGP1P1, CECR7, ZIC4, MCF2L2, CICP26,
LPO, ANKLE1, RP11-15B24.3, TSSC2, KCNB1, FAM197Y4, NTRK3, SPATA31A7, LILRB5, VPREB1, LRRC3B, CYP4F9P, CCND3P2, RP11-402K9.1, KRT28, SPATA31E1, FAM166AP10, RGR, SERPINA13P, AC103564.6, RP5-1063M23.3, RP11-419C19.3, HNF4GP1, NEGR1, PRMT8
